Compound: NSC-172033
Species: Homo sapiens
Database: Probes & Drugs

Targets (7):
- ALOX12 (arachidonate 12-lipoxygenase, 12S type): biochemical pActivity 6.68
- ALOX15 (arachidonate 15-lipoxygenase): biochemical pActivity 5.22
- CYP1A2 (cytochrome P450 family 1 subfamily A member 2): biochemical pActivity 6.1
- CYP2C19 (cytochrome P450 family 2 subfamily C member 19): biochemical pActivity 5.6
- CYP2C9 (cytochrome P450 family 2 subfamily C member 9): biochemical pActivity 7.0
- HIF1A (hypoxia inducible factor 1 subunit alpha): biochemical pActivity 5.8
- HSD17B10 (hydroxysteroid 17-beta dehydrogenase 10): biochemical pActivity 5.4
